GO term: basal dendrite development
Species: Mus musculus
Database: Gene Ontology annotations
Description: The process whose specific outcome is the progression of a basal dendrite over time, from its formation to the mature structure.
Identifier: GO:0150018
Parent terms: is a dendrite development
Child terms with annotated genes: basal dendrite morphogenesis (3)
Aspect: biological process
Evidence codes: IMP mutant phenotype

Genes annotated directly (1):
- Nrp1 (neuropilin 1): involved in, IMP (occurs in cerebral cortex neuron; occurs in cortical layer II; occurs in cerebral cortex neuron; occurs in cortical layer III) PMID:22683681

Further genes annotated to more specific terms (2):
Sema3a, Taok2
